GO term: regulation of DNA recombination
Species: Aspergillus nidulans FGSC A4
Database: Gene Ontology annotations
Description: Any process that modulates the frequency, rate or extent of DNA recombination, a DNA metabolic process in which a new genotype is formed by reassortment of genes resulting in gene combinations different from those that were present in the parents.
Identifier: GO:0000018
Parent terms: is a regulation of DNA metabolic process
Regulates: regulates DNA recombination
Child terms with annotated genes: regulation of mitotic recombination (2); regulation of reciprocal meiotic recombination (2); negative regulation of DNA recombination (1); positive regulation of DNA recombination (1)
Aspect: biological process
Evidence codes: IEA electronic annotation

Genes annotated directly (1):
- skpA (SCF ubiquitin ligase subunit skpA): involved in, IEA

Further genes annotated to more specific terms (5):
- adaB (chromatin-binding transcription regulator ADA2)
- ANIA_00253 (DNA topoisomerase 1)
- ANIA_03619 (MRX complex DNA-binding subunit)
- ANIA_09436 (TFIIH/NER complex ATP-dependent 5'-3' DNA helicase subunit RAD3)
- hhoA
